Organism: Homo sapiens
Source: Enrichr library lncHUB lncRNA Co-Expression
Set type: genes whose expression correlates most with the named gene across public RNA-seq samples
Resource: https://amp.pharm.mssm.edu/lnchub/

Genes (100):
- PANX1 (pannexin 1)
- HTR7 (5-hydroxytryptamine receptor 7)
- LYAR (Ly1 antibody reactive)
- MAGEB2 (MAGE family member B2)
- IFI16 (interferon gamma inducible protein 16)
- KLF14 (KLF transcription factor 14)
- SPHK1 (sphingosine kinase 1)
- CTAG2 (cancer/testis antigen 2)
- ZNF598 (zinc finger protein 598, E3 ubiquitin ligase)
- GJB6 (gap junction protein beta 6)
- MAGEC1 (MAGE family member C1)
- RPS6KA4 (ribosomal protein S6 kinase A4)
- MEAK7 (MTOR associated protein MEAK7)
- MAGEA3 (MAGE family member A3)
- MAGEA12 (MAGE family member A12)
- CSAG1 (chondrosarcoma associated gene 1)
- KRT17 (keratin 17)
- S100A2 (S100 calcium binding protein A2)
- FAM89A (family with sequence similarity 89 member A)
- NIPAL4 (NIPA like domain containing 4)
- SNAI2 (snail family transcriptional repressor 2)
- KRT6A (keratin 6A)
- CTAG1B (cancer/testis antigen 1B)
- RIN1 (Ras and Rab interactor 1)
- DEFB103B (defensin beta 103B)
- C11orf91 (chromosome 11 open reading frame 91)
- GPATCH4 (G-patch domain containing 4 (gene/pseudogene))
- SACK1A (scaffolding CK1 anchoring protein A)
- GJB3 (gap junction protein beta 3)
- GSDMC (gasdermin C)
- TRPV3 (transient receptor potential cation channel subfamily V member 3)
- YKT6 (YKT6 vesicular SNARE protein)
- PLXNA1 (plexin A1)
- PRAME (PRAME nuclear receptor transcriptional regulator)
- PAGE5 (PAGE family member 5)
- MAGEA2 (MAGE family member A2)
- BNC1 (basonuclin zinc finger protein 1)
- MAGEA4 (MAGE family member A4)
- SMCO2 (single-pass membrane protein with coiled-coil domains 2)
- TP53TG3D (TP53 target 3D)
- CDCA4 (cell division cycle associated 4)
- KRT6C (keratin 6C)
- LMNA (lamin A/C)
- TM4SF19 (transmembrane 4 L six family member 19)
- NIP7 (nucleolar pre-rRNA processing protein NIP7)
- WDR46 (WD repeat domain 46)
- FAM167B (family with sequence similarity 167 member B)
- FRMD8 (FERM domain containing 8)
- GJB5 (gap junction protein beta 5)
- TENM2 (teneurin transmembrane protein 2)
- FSCN1 (fascin actin-bundling protein 1)
- CALHM3 (calcium homeostasis modulator 3)
- MAGEA10 (MAGE family member A10)
- TYMP (thymidine phosphorylase)
- MAGEA1 (MAGE family member A1)
- PLOD3 (procollagen-lysine,2-oxoglutarate 5-dioxygenase 3)
- TBC1D7 (TBC1 domain family member 7)
- TUBB6 (tubulin beta 6 class V)
- MAGEA2B (MAGE family member A2B)
- MSANTD3 (Myb/SANT DNA binding domain containing 3)
- MAGEA11 (MAGE family member A11)
- DUSP7 (dual specificity phosphatase 7)
- KIF23 (kinesin family member 23)
- ARSI (arylsulfatase family member I)
- CTAG1A (cancer/testis antigen 1A)
- SLC7A5 (solute carrier family 7 member 5)
- TM4SF19-DYNLT2B (TM4SF19-DYNLT2B readthrough (NMD candidate))
- ABCF1 (ATP binding cassette subfamily F member 1)
- UPP1 (uridine phosphorylase 1)
- FOSL1 (FOS like 1, AP-1 transcription factor subunit)
- CARD17P (caspase recruitment domain family member 17, pseudogene)
- ULBP2 (UL16 binding protein 2)
- SH2D5 (SH2 domain containing 5)
- SFN (stratifin)
- BAK1 (BCL2 antagonist/killer 1)
- RHOXF2B (Rhox homeobox family member 2B)
- KRT14 (keratin 14)
- KRT6B (keratin 6B)
- KRT16 (keratin 16)
- IL24 (interleukin 24)
- KLC3 (kinesin light chain 3)
- MAGEC2 (MAGE family member C2)
- TP53TG3C (TP53 target 3C)
- VARS1 (valyl-tRNA synthetase 1)
- CDH3 (cadherin 3)
- ASCL3 (achaete-scute family bHLH transcription factor 3)
- RNASE7 (ribonuclease A family member 7)
- RAB38 (RAB38, member RAS oncogene family)
- IPPK (inositol-pentakisphosphate 2-kinase)
- RXYLT1 (ribitol xylosyltransferase 1)
- CSAG3 (CSAG family member 3)
- GAR1 (GAR1 ribonucleoprotein)
- MICALL1 (MICAL like 1)
- CSAG2 (CSAG family member 2)
- POLR3G (RNA polymerase III subunit G)
- MIMS1 (mitochondrial inner membrane structural 1)
- RHOXF2 (Rhox homeobox family member 2)
- TP53TG3F (TP53 target 3 family member F)
- GJB2 (gap junction protein beta 2)
- MAGEA6 (MAGE family member A6)

Set: LINC02434
